# Charcot-Marie-Tooth disease type 4J

Organism: Mus musculus
Source: Rat Genome Database disease ontology annotations
Evidence codes: IAGP association of genotype and phenotype; ISO sequence orthology

A Charcot-Marie-Tooth disease type 4 that has material basis in compound heterozygous mutations in the FIG4 gene on chromosome 6q21.

Genes annotated directly (1):
- Fig4 (FIG4 phosphoinositide 5-phosphatase): IAGP from MouseDO; ISO from CTD; ISO from OMIM; 1 more

Identifier: DOID:0110184
Synonyms: autosomal recessive Charcot-Marie-Tooth disease type 4J; Charcot-Marie-Tooth disease, demyelinating, type 4J; CMT4J
Parent terms: is a Charcot-Marie-Tooth disease type 4; is a autosomal recessive disease
